# MAPK cascade (GO:0000165)

Organism: Danio rerio
Source: FishEnrichr library GO Biological Process 2018
Set type: genes annotated to a Gene Ontology biological process

Genes (34):
- mapkapk2b (MAPK activated protein kinase 2b)
- araf (A-Raf proto-oncogene, serine/threonine kinase)
- raf1b (Raf-1 proto-oncogene, serine/threonine kinase b)
- map4k3b (mitogen-activated protein kinase kinase kinase kinase 3b)
- braf (B-Raf proto-oncogene, serine/threonine kinase)
- ilk (integrin linked kinase)
- map3k10 (mitogen-activated protein kinase kinase kinase 10)
- si:zfos-2326c3
- map4k2 (mitogen-activated protein kinase kinase kinase kinase 2)
- mapkapk5 (MAPK activated protein kinase 5)
- pebp1 (phosphatidylethanolamine binding protein 1)
- tnika (TRAF2 and NCK interacting kinase a)
- mapkapk3 (MAPK activated protein kinase 3)
- map3k21 (mitogen-activated protein kinase kinase kinase 21)
- tnikb (TRAF2 and NCK interacting kinase b)
- smpd2a (sphingomyelin phosphodiesterase 2a)
- map4k4 (mitogen-activated protein kinase kinase kinase kinase 4)
- raf1a (Raf-1 proto-oncogene, serine/threonine kinase a)
- stk26 (serine/threonine protein kinase 26)
- mink1 (misshapen-like kinase 1)
- strada (STE20 related adaptor alpha)
- map4k5 (mitogen-activated protein kinase kinase kinase kinase 5)
- mapkapk2a (MAPK activated protein kinase 2a)
- map3k12 (mitogen-activated protein kinase kinase kinase 12)
- map3k9 (mitogen-activated protein kinase kinase kinase 9)
- stk24a (serine/threonine kinase 24a (STE20 homolog, yeast))
- ripk1l (receptor (TNFRSF)-interacting serine-threonine kinase 1, like)
- map4k6 (mitogen-activated protein kinase kinase kinase kinase 6)
- map3k20a (mitogen-activated protein kinase kinase kinase 20a)
- stk24b (serine/threonine kinase 24b (STE20 homolog, yeast))
- map4k3a (mitogen-activated protein kinase kinase kinase kinase 3a)
- si:ch211-45c16
- ripk2 (receptor-interacting serine-threonine kinase 2)
- stradb (STE20 related adaptor beta)
